PC(16:0/18:3(6Z,9Z,12Z))
Homo sapiens, Harmonizome dataset HMDB Metabolites of Enzymes

Link: http://www.hmdb.ca/metabolites/HMDB07974
Set type: metabolite
Association: protein-metabolite associations by manual literature curation
Measurement: association by literature curation

Genes (77):
ABCB4, APOA5, ARFGAP1, ATP10A, ATP10B, ATP10D, ATP11A, ATP11B, ATP11C, ATP8A1, ATP8A2, ATP8B1, ATP8B2, ATP8B3, ATP8B4, ATP9A, BDH1, CEPT1, CHKA, CHPT1, CLC, LCAT, LPCAT1, LPCAT2, LPCAT3,
LRAT, LYPLA1, LYPLA2, MOGAT2, PCTP, PCYT1A, PCYT1B, PEBP1, PEBP4, PEMT, PITPNA, PITPNB, PITPNM1, PITPNM2, PITPNM3, PLA2G10, PLA2G12A, PLA2G12B, PLA2G15, PLA2G1B, PLA2G2A, PLA2G2C, PLA2G2D, PLA2G2E, PLA2G2F,
PLA2G3, PLA2G4A, PLA2G4B, PLA2G4C, PLA2G4D, PLA2G4E, PLA2G4F, PLA2G5, PLA2G6, PLB1, PLCD3, PLD1, PLD2, PLD3, PLD4, PLD6, PLSCR1, PLSCR2, PLSCR3, PLSCR4, PLSCR5, PLTP, PNPLA6, PTDSS1, SCGB1A1,
SGMS1, SGMS2
